KARPAS-620
Homo sapiens, Harmonizome dataset COSMIC Cell Line Gene Mutation Profiles

cell line derived from haematopoietic_and_lymphoid_tissue (Cancer Cell Line Encyclopedia)

Set type: cell line
Association: gene-cell line associations by mutation of gene in cell line
Measurement: gene mutation by data aggregation

Genes (280):
AADAC, ABCA3, ABCB8, ABCC6, AHR, ALDOB, ALMS1, AMBRA1, AMFR, AMPH, ANGPT1, ANKRD17, ANKRD24, ANKRD28, ANKRD36, ANKRD36C, ANO2, AP3B1, APLP1, ARAP3, ARB2A, ARGFX, ARHGEF35, ARL16, ARPC5,
ARPP21, ASH1L, ASTN1, ATF5, ATF6B, ATP13A4, ATRN, ATXN3, ATXN7L1, AXL, B3GALT1, BACH1, BBS2, BCHE, BCL11B, BDNF, BDP1, BIRC6, BLTP1, BRINP2, C4A, C4B, CABP4, CARF, CATSPER4,
CCDC148, CCDC40, CCDC91, CCL4, CD163, CD83, CDC42SE1, CDC5L, CEACAM16, CEBPE, CELF4, CEP152, CEP70, CERCAM, CFAP46, CH25H, CHL1, CHTF18, CMIP, CNBD1, CNGB3, CNN1, CNOT3, COG3, COL28A1,
COMMD2, CREB3L2, CRTC3, CRY1, CRYBB2, CTR9, CYP4F12, DACT1, DBF4B, DCAF4, DDX12P, DELE1, DENND2A, DIS3, DNAJC27, DOCK6, DST, DTNA, DUXA, ECEL1, ECHDC1, EDEM3, EED, EIF4G1, EP300,
EPG5, EPHA2, ESS2, FBN1, FCGBP, FCHSD2, FHIP1A, FLG, FLRT2, FNIP1, FNIP2, FOCAD, FSCN1, FSD1, FST, FSTL5, GATA6, GBA2, GCC2, GDAP2, GDI2, GEMIN5, GFRA2, GIGYF1, GLYCTK,
GMNC, GPR88, GRWD1, HAVCR1, HCAR3, HDAC9, HEPHL1, HERC2, IGSF3, IMPG1, IMPG2, INO80D, IRS1, ITGA7, JAM3, KATNIP, KDM2A, KDM6B, KIFAP3, KLHL23, KLK13, KMT2D, KMT2E, KRAS, KRTAP1-1,
KRTAP10-7, LAIR1, LAMA2, LGALS9, LIM2, LMTK1, LPO, LRATD1, MAPK8IP3, MARK1, MATN3, MGAM, MGAT4C, MLPH, MMP27, MNDA, MTRF1L, MYH6, NAT10, NCAM2, NCOA1, NEDD9, NLRC5, NPAT, NPVF,
NSUN2, NSUN5, OCLN, OPHN1, OPTC, OR10C1, OR10J3, OR2A12, OR2L3, OR2T2, OR2V1, OR5H1, OSBPL5, OTOG, OTOL1, PACS2, PALB2, PAM, PBXIP1, PCED1A, PF4, PGGHG, PHYKPL, PICALM, PKHD1,
PLEK2, PLEKHO2, PLXNA4, PNMA8B, PRDM16, PTDSS1, PTHLH, PTK2, PTPRU, PUS7L, PXYLP1, RAI1, RBM4, RBPJL, RCSD1, RGP1, RIC1, RNF103, RNF148, RNF175, RNF38, ROBO4, RPL10, RPS6KA5, RSKR,
RSPH1, RTTN, RXRG, RYR2, S100PBP, SATB2, SCN10A, SCN11A, SERPINA11, SF3B3, SLC10A2, SLC15A1, SLC26A2, SLITRK1, SRCAP, STT3B, SV2A, SYT8, TAF1L, TDRD6, TGM6, THAP2, THOP1, THSD1, TIPE3,
TLR6, TMC5, TMEM132C, TMEM39B, TMTC2, TNS1, TP53, TP53BP1, TPBG, TPI1, TREH, TRIM4, TRPM6, TRRAP, TSPAN16, TTC9, TUB, UBA7, USP24, USP34, VPS50, VSIG8, VWA2, VWDE, WDSUB1,
ZBED4, ZBTB12, ZNF333, ZNF418, ZP2
